GO term: primary sex determination
Species: Drosophila melanogaster
Database: Gene Ontology annotations
Description: The sex determination process that results in the initial specification of sexual status of an individual organism.
Identifier: GO:0007538
Parent terms: is a sex determination; part of multicellular organism development
Child terms with annotated genes: primary sex determination, soma (11); primary sex determination, germ-line (13)
Aspect: biological process
Evidence codes: IMP mutant phenotype

Genes annotated directly (4):
- hop (hopscotch): involved in, IMP PMID:10882142
- sisA (sisterless A): involved in, IMP PMID:10790394
- Stat92E (Signal-transducer and activator of transcription protein at 92E): involved in, IMP PMID:10882142
- upd1 (unpaired 1): involved in, IMP PMID:10879541; IMP PMID:10882142

Further genes annotated to more specific terms (17):
- vir (virilizer)
- dpn (deadpan)
- gro (groucho)
- CG10887 (uncharacterized protein)
- her (hermaphrodite)
- snf (sans fille)
- CG15930 (uncharacterized protein)
- fl(2)d (female lethal d)
- Sxl (Sex lethal)
- CG14545 (uncharacterized protein)
- CG12674 (uncharacterized protein)
- CG17202 (uncharacterized protein)
- otu (ovarian tumor)
- sc (scute)
- Phf7 (PHD finger protein 7)
- run (runt)
- CG9899 (uncharacterized protein)
